GO term: RNA metabolic process
Species: Xenopus laevis
Database: Gene Ontology annotations
Description: The cellular chemical reactions and pathways involving RNA, ribonucleic acid, one of the two main type of nucleic acid, consisting of a long, unbranched macromolecule formed from ribonucleotides joined in 3',5'-phosphodiester linkage.
Identifier: GO:0016070
Synonyms: RNA metabolism
Parent terms: is a nucleic acid metabolic process
Child terms with annotated genes: mitochondrial RNA metabolic process (7); tRNA metabolic process (135); RNA catabolic process (88); RNA modification (90); miRNA metabolic process (3); mRNA metabolic process (264); rRNA metabolic process (76); snRNA metabolic process (17); sno(s)RNA metabolic process (2); RNA biosynthetic process (657); RNA repair (1); RNA decapping (16)
Aspect: biological process
Further genes annotated only to more specific terms: 784
Evidence codes: IEA electronic annotation

Genes annotated directly: acts upstream of or within, IEA (13):
- ncbp1.L (nuclear cap binding protein subunit 1 L homeolog)
- ncbp1.S (nuclear cap binding protein subunit 1 S homeolog)
- rexo2.L (RNA exonuclease 2 L homeolog)
- rnaseh2a.L (ribonuclease H2 subunit A L homeolog)
- srrt.L (serrate, RNA effector molecule L homeolog)
- srrt.S (serrate, RNA effector molecule S homeolog)
- tent2.L (terminal nucleotidyltransferase 2 L homeolog)
- tent2.S (terminal nucleotidyltransferase 2 S homeolog)
- tsn.L (translin L homeolog)
- tut4.L (terminal uridylyl transferase 4 L homeolog)
- tut7.L (terminal uridylyl transferase 7 L homeolog)
- xrn1.L (5'-3' exoribonuclease 1 L homeolog)
- xrn1.S (5'-3' exoribonuclease 1 S homeolog)
